soft neurological signs
Homo sapiens, DisGeNET, all sources

UMLS: C0085923
Class: Sign or Symptom

Score below 0.1, mostly text-mined (15):
MSMB PSPN PSPH REG1A STXBP3 RIDA BPIFA2 APOE CAT CD40 COMT NFKB1 ARHGEF7 ASCC1 H3P40
